# brain small vessel disease 3

Organism: Drosophila melanogaster
Source: Alliance of Genome Resources disease annotations
Evidence codes: IEA electronic annotation

A brain small vessel disease characterized by impaired basement membrane morphology resulting in increased fragility of cerebral blood vessels and an increased risk of intracranial bleeds of variable severity that has material basis in homozygous or compound heterozygous mutation in the COLGALT1 gene on chromosome 19p13.11.

Associated genes (1):
- CG31915 (uncharacterized protein): implicated via orthology, IEA based on COLGALT1 (Hsa)

Identifier: DOID:0112315
Synonyms: BSVD3; COLGALT1-RELATED CONDITION
Parent terms: is a autosomal recessive disease; is a brain small vessel disease
